# catalytic complex

Organism: Mus musculus
Source: miEAA, miRPathDB GO Cellular component mature

microRNAs (4):
- mmu-miR-135a-5p
- mmu-miR-2861
- mmu-miR-135b-5p
- mmu-miR-151-5p
